Organism: Homo sapiens
Source: Harmonizome dataset DisGeNET Gene-Phenotype Associations
Set type: phenotype
Association: gene-phenotype associations curated from genetic association studies
Measurement: genetic association by data aggregation from genome-wide association and other genetic association studies

Genes (9):
TNXB, ABCG5, LMNA, LDLR, APOB, LDLRAP1, PCSK9, APOA5, ABCG8

Gene set: Precocious Atherosclerosis
Link: https://www.disgenet.org/browser/0/1/0/C4021654
